# radiographic

Organism: Homo sapiens
Source: Harmonizome dataset GeneRIF Biological Term Annotations
Set type: biological term
Association: gene-biological term associations from literature-supported statements describing functions of genes
Measurement: association by literature curation

Genes (63):
- IL10 (interleukin 10)
- BMP2 (bone morphogenetic protein 2)
- BRAF (B-Raf proto-oncogene, serine/threonine kinase)
- CRP (C-reactive protein)
- IL18 (interleukin 18)
- TNFSF11 (TNF superfamily member 11)
- VIM (vimentin)
- LRP5 (LDL receptor related protein 5)
- EGF (epidermal growth factor)
- S100A4 (S100 calcium binding protein A4)
- COL6A1 (collagen type VI alpha 1 chain)
- LRP6 (LDL receptor related protein 6)
- PTPN22 (protein tyrosine phosphatase non-receptor type 22)
- HMOX1 (heme oxygenase 1)
- S100A8 (S100 calcium binding protein A8)
- FCRL3 (Fc receptor like 3)
- IL23A (interleukin 23 subunit alpha)
- ESR1 (estrogen receptor 1)
- COMP (cartilage oligomeric matrix protein)
- S100A12 (S100 calcium binding protein A12)
- ABCB1 (ATP binding cassette subfamily B member 1)
- TNFRSF1A (TNF receptor superfamily member 1A)
- CD163 (CD163 molecule)
- CCL11 (C-C motif chemokine ligand 11)
- CD40LG (CD40 ligand)
- SHOX (SHOX homeobox)
- MATN3 (matrilin 3)
- HLA-B (major histocompatibility complex, class I, B)
- IL22 (interleukin 22)
- DKK1 (dickkopf Wnt signaling pathway inhibitor 1)
- IL6R (interleukin 6 receptor)
- NELL1 (neural EGFL like 1)
- CCR5 (C-C motif chemokine receptor 5)
- TNFRSF11A (TNF receptor superfamily member 11a)
- IL23R (interleukin 23 receptor)
- ADRB1 (adrenoceptor beta 1)
- ADIPOQ (adiponectin, C1Q and collagen domain containing)
- MMP3 (matrix metallopeptidase 3)
- COG5 (component of oligomeric golgi complex 5)
- PSMB9 (proteasome 20S subunit beta 9)
- HLA-E (major histocompatibility complex, class I, E)
- SMAD3 (SMAD family member 3)
- MMP2 (matrix metallopeptidase 2)
- MMP9 (matrix metallopeptidase 9)
- ERAP1 (endoplasmic reticulum aminopeptidase 1)
- CALCA (calcitonin related polypeptide alpha)
- CXCL12 (C-X-C motif chemokine ligand 12)
- HLA-DRB1 (major histocompatibility complex, class II, DR beta 1)
- IL1B (interleukin 1 beta)
- IL6 (interleukin 6)
- EGFR (epidermal growth factor receptor)
- MCF2L (MCF.2 cell line derived transforming sequence like)
- S100A9 (S100 calcium binding protein A9)
- MBL2 (mannose binding lectin 2)
- HMGB1 (high mobility group box 1)
- PADI4 (peptidyl arginine deiminase 4)
- ALDH5A1 (aldehyde dehydrogenase 5 family member A1)
- BIRC5 (baculoviral IAP repeat containing 5)
- FRZB (frizzled related protein)
- ITLN1 (intelectin 1)
- TNFRSF11B (TNF receptor superfamily member 11b)
- AHSG (alpha 2-HS glycoprotein)
- GDF5 (growth differentiation factor 5)
